Organism: Homo sapiens
Source: Enrichr library Rummagene signatures
Set type: gene sets mined from supplementary tables of open-access papers
Resource: https://rummagene.com/

Labelled down (70):
- ADARB1 (adenosine deaminase RNA specific B1)
- ADARB2 (adenosine deaminase RNA specific B2 (inactive))
- AFF3 (ALF transcription elongation factor 3)
- AKAP8L (A-kinase anchoring protein 8 like)
- CAPRIN2 (caprin family member 2)
- CAVIN1 (caveolae associated protein 1)
- CELF6 (CUGBP Elav-like family member 6)
- CIRBP (cold inducible RNA binding protein)
- CLASRP (CLK4 associating serine/arginine rich protein)
- CLK1 (CDC like kinase 1)
- CLK2 (CDC like kinase 2)
- CLK4 (CDC like kinase 4)
- CPEB1 (cytoplasmic polyadenylation element binding protein 1)
- CSDC2 (cold shock domain containing C2)
- CTIF (cap binding complex dependent translation initiation factor)
- DDX17 (DEAD-box helicase 17)
- DDX3Y (DEAD-box helicase 3 Y-linked)
- DZIP1 (DAZ interacting zinc finger protein 1)
- DZIP1L (DAZ interacting zinc finger protein 1 like)
- EEF1A2 (eukaryotic translation elongation factor 1 alpha 2)
- EIF4E3 (eukaryotic translation initiation factor 4E family member 3)
- ENOX1 (ecto-NOX disulfide-thiol exchanger 1)
- FBXO17 (F-box protein 17)
- IGHMBP2 (immunoglobulin mu DNA binding protein 2)
- INTS6L (integrator complex subunit 6 like)
- LARP6 (La ribonucleoprotein 6, translational regulator)
- LUC7L (LUC7 like)
- LUC7L3 (LUC7 like 3 pre-mRNA splicing factor)
- NOVA1 (NOVA alternative splicing regulator 1)
- NXF1 (nuclear RNA export factor 1)
- PAN2 (poly(A) specific ribonuclease subunit PAN2)
- PCBP3 (poly(rC) binding protein 3)
- PEG10 (paternally expressed 10)
- PPARGC1B (PPARG coactivator 1 beta)
- PRPF39 (pre-mRNA processing factor 39)
- PRPF40B (pre-mRNA processing factor 40B)
- PTBP2 (polypyrimidine tract binding protein 2)
- QKI (QKI, KH domain containing RNA binding)
- RBFOX2 (RNA binding fox-1 homolog 2)
- RBFOX3 (RNA binding fox-1 homolog 3)
- RBM20 (RNA binding motif protein 20)
- RBM24 (RNA binding motif protein 24)
- RBM38 (RNA binding motif protein 38)
- RBM5 (RNA binding motif protein 5)
- RBM6 (RNA binding motif protein 6)
- RBMS1 (RNA binding motif single stranded interacting protein 1)
- RBMS3 (RNA binding motif single stranded interacting protein 3)
- RBPMS (RNA binding protein, mRNA processing factor)
- RBPMS2 (RNA binding protein, mRNA processing factor 2)
- RNPC3 (RNA binding region (RNP1, RRM) containing 3)
- RPL39L (ribosomal protein L39 like)
- SAMD4A (sterile alpha motif domain containing 4A)
- SAMHD1 (SAM and HD domain containing deoxynucleoside triphosphate triphosphohydrolase 1)
- SIDT2 (SID1 transmembrane family member 2)
- SMAD9 (SMAD family member 9)
- SNRPN (small nuclear ribonucleoprotein polypeptide N)
- SNURF (SNRPN upstream open reading frame)
- SRRM2 (serine/arginine repetitive matrix 2)
- SRSF11 (serine and arginine rich splicing factor 11)
- SRSF5 (serine and arginine rich splicing factor 5)
- SUGP2 (SURP and G-patch domain containing 2)
- TARS3 (threonyl-tRNA synthetase 3)
- TNRC6A (trinucleotide repeat containing adaptor 6A)
- TUT4 (terminal uridylyl transferase 4)
- U2AF1L4 (U2 small nuclear RNA auxiliary factor 1 like 4)
- UNKL (unk like zinc finger)
- ZCCHC24 (zinc finger CCHC-type containing 24)
- ZFC3H1 (zinc finger C3H1-type containing)
- ZFP36 (ZFP36 zinc finger CCCH-type)
- ZFP36L1 (ZFP36 like 1 zinc finger CCCH-type)

Gene set: PMC8244213-12935 2021 2031 MOESM2 ESM.xls-Abnormal Expression Of RBP gene-Down-regulation
Study: PMC8244213
